Organism: Homo sapiens
Source: Harmonizome dataset HMDB Metabolites of Enzymes
Set type: metabolite
Association: protein-metabolite associations by manual literature curation
Measurement: association by literature curation

Genes (20):
- ADRA1A (adrenoceptor alpha 1A)
- ADRA1D (adrenoceptor alpha 1D)
- CHRM1 (cholinergic receptor muscarinic 1)
- CHRM2 (cholinergic receptor muscarinic 2)
- CHRM3 (cholinergic receptor muscarinic 3)
- CHRM4 (cholinergic receptor muscarinic 4)
- CHRM5 (cholinergic receptor muscarinic 5)
- CYP1A2 (cytochrome P450 family 1 subfamily A member 2)
- CYP2C19 (cytochrome P450 family 2 subfamily C member 19)
- CYP2C9 (cytochrome P450 family 2 subfamily C member 9)
- CYP2D6 (cytochrome P450 family 2 subfamily D member 6 (gene/pseudogene))
- CYP2E1 (cytochrome P450 family 2 subfamily E member 1)
- CYP3A4 (cytochrome P450 family 3 subfamily A member 4)
- CYP3A5 (cytochrome P450 family 3 subfamily A member 5)
- HRH1 (histamine receptor H1)
- HTR1A (5-hydroxytryptamine receptor 1A)
- HTR2A (5-hydroxytryptamine receptor 2A)
- PTGS1 (prostaglandin-endoperoxide synthase 1)
- SLC6A2 (solute carrier family 6 member 2)
- SLC6A4 (solute carrier family 6 member 4)

Gene list: Nortriptyline
An organic tricyclic compound that is 10,11-dihydro-5H-dibenzo[a,d][7]annulene substituted by a 3-(methylamino)propylidene group at position 5. It is an active metabolite of amitriptyline. (Chemical Entities of Biological Interest Ontology, CHEBI_7640)
Link: http://www.hmdb.ca/metabolites/HMDB14680
